GO term: regulation of systemic arterial blood pressure by renin-angiotensin
Species: Bos taurus
Database: Gene Ontology annotations
Description: The process in which renin-angiotensin modulates the force with which blood passes through the circulatory system.
Identifier: GO:0003081
Synonyms: blood pressure regulation by renin-angiotensin
Parent terms: is a regulation of systemic arterial blood pressure by hormone
Child terms with annotated genes: regulation of systemic arterial blood pressure by circulatory renin-angiotensin (10); maintenance of blood vessel diameter homeostasis by renin-angiotensin (2)
Aspect: biological process
Evidence codes: IEA electronic annotation; ISS sequence or structural similarity

Genes annotated directly (3):
- ACE (angiotensin I converting enzyme): involved in, IEA
- AGT (angiotensinogen): involved in, IEA
- ENPEP (glutamyl aminopeptidase): involved in, IEA; ISS

Further genes annotated to more specific terms (10):
- ACE2 (angiotensin converting enzyme 2)
- ACE3 (angiotensin I converting enzyme 3)
- AGTR1 (angiotensin II receptor type 1)
- ANPEP (alanyl aminopeptidase, membrane)
- EDNRB (endothelin receptor type B)
- MME (membrane metalloendopeptidase)
- PRCP (prolylcarboxypeptidase)
- PREP (prolyl endopeptidase)
- REN (renin)
- SERPINF2 (serpin family F member 2)
